regulation of exocytosis (GO:0017157)
Caenorhabditis elegans, WormEnrichr library GO Biological Process GeneRIF

Set type: genes linked to the term through PubMed papers that mention both

Genes (19):
- acs-1 (Medium-chain acyl-CoA ligase ACSF2, mitochondrial)
- cav-1 (Caveolin;Caveolin-1)
- cpx-1 (Putative complexin-1)
- dyn-1 (Dynamin)
- exoc-7 (Exocyst complex component 7)
- exoc-8 (Exocyst component Exo84 C-terminal domain-containing protein;PH domain-containing protein)
- hid-1 (Protein HID1)
- hrg-3 (Heme Responsive Gene)
- let-7 (ncRNA)
- par-1 (Serine/threonine-protein kinase par-1)
- pkc-2 (Protein kinase C;Protein kinase C-like 2)
- pkc-3 (Protein kinase C-like 3)
- rab-10 (Ras-related protein Rab-10)
- rab-11.1 (Ras-related protein rab-11.1)
- sep-1 (Separin homolog sep-1)
- sur-6 (Serine/threonine-protein phosphatase 2A regulatory subunit sur-6)
- tom-1 (Lethal giant larvae homologue 2 domain-containing protein;V-SNARE coiled-coil homology domain-containing protein)
- unc-13 (Phorbol ester/diacylglycerol-binding protein unc-13;Protein kinase C)
- unc-18 (Acetylcholine regulator unc-18)
